# N6-(1,2-dicarboxyethyl)AMP AMP-lyase (fumarate-forming) activity

Organism: Candidozyma auris
Source: Gene Ontology annotations
Aspect: molecular function
Evidence codes: IEA electronic annotation

Catalysis of the reaction: N6-(1,2-dicarboxyethyl)AMP = fumarate + AMP.

Genes annotated directly (1):
- CJI97_000801: enables, IEA

Identifier: GO:0004018
Parent terms: is a amidine-lyase activity
